GO term: regulation of division septum assembly
Species: Candida dubliniensis CD36
Database: Gene Ontology annotations
Description: Any process that modulates the frequency, rate or extent of division septum formation. Division septum formation is the assembly and arrangement of a septum that spans the plasma membrane interface between progeny cells following cytokinesis.
Identifier: GO:0032955
Synonyms: regulation of division septum formation
Parent terms: is a regulation of cell septum assembly
Regulates: regulates division septum assembly
Child terms with annotated genes: positive regulation of division septum assembly (7); negative regulation of division septum assembly (2); regulation of mitotic division septum assembly (10)
Aspect: biological process
Evidence codes: IEA electronic annotation

Genes annotated directly (3):
- CDC24 (Rho family guanine nucleotide exchange factor): acts upstream of or within, IEA
- RHO1 (Rho family GTPase): acts upstream of or within, IEA
- CDC42 (Rho family GTPase): acts upstream of or within, IEA

Further genes annotated to more specific terms (9):
BUB2 CD36_87040 CDC15 CDC28 CDC5 CNA1 DBF2 RGD1 TEM1
